Organism: Homo sapiens
Source: miEAA, NPInter mature

microRNAs (15):
- hsa-miR-105-3p
- hsa-miR-2116-3p
- hsa-miR-302f
- hsa-miR-3135a
- hsa-miR-33b-3p
- hsa-miR-369-3p
- hsa-miR-4284
- hsa-miR-4458
- hsa-miR-4500
- hsa-miR-515-3p
- hsa-miR-519e-3p
- hsa-miR-544b
- hsa-miR-550a-5p
- hsa-miR-607
- hsa-miR-98-5p

microRNA set: GJC1
